Organism: Homo sapiens
Source: Human Phenotype Ontology gene annotations

Genes with this phenotype in their diseases (1):
- CCBE1 (collagen and calcium binding EGF domains 1): Hennekam lymphangiectasia-lymphedema syndrome 1 (OMIM:235510, 4/7)

Phenotype: Pleural lymphangiectasia
Identifier: HP:0006531
Parent terms: is a Abnormal pleura morphology; is a Lymphangiectasis
